Transcription factor: TGIF2LX (TGFB induced factor homeobox 2 like X-linked)
Species: Homo sapiens
Database: ChEA3 tissue library, breast
Content: genes co-expressed with the factor in samples of this tissue

Co-expressed genes (300):
UBQLN1P1, RP11-313I2.6, ACTR3BP5, RP11-983C2.1, OR11K1P, GS1-466O4.2, INSYN2B, KRTAP13-5P, RP11-25J3.2, CTA-369K23.1, NPM1P28, RP11-74D3.2, CXXC1P1, CPXCR1, SSU72L4, PSMA8, RP11-16E18.1, RP11-185N2.1, OR2A15P, RTL3, RP11-104D21.1, RP11-60C6.5, RPL7P40, CRYGA, RP11-524L6.3,
RP11-417J1.3, SMIM23, RP11-455J15.1, RP11-61D1.3, MTCL1P1, KRT16P1, RP11-109N23.6, NUTF2P2, TFAP2E, ARAFP1, MLN, RP11-750I4.2, CEACAMP1, RP11-612J15.3, CTB-83J4.3, RPL7L1P7, LINC00265-3P, AC009892.5, RP11-101E5.2, HCG19P, SLC2AXP1, RP11-109N23.1, SSU72L3, OR4B2P, DUSP12P1,
IGHVII-51-2, RP11-467P22.5, SLC25A1P3, RP11-529O20.2, CDRT15P5, RFPL4AP5, RP11-107P7.2, IL17A, CTC-459F4.7, EIF4E2P1, POLD2P1, AC024082.3, TRBV5-8, RP13-225O21.5, CTD-2230M5.3, AC079325.5, CER1, AC007253.1, RP11-346J10.2, EEF1GP6, AC097359.2, OR4C15, RP11-149P14.1, VN1R34P, OR4A13P,
CENPVL3, ARHGAP9, UBL5P3, RP11-419N10.5, RP11-448N11.1, CTB-47B8.5, EIF4BP1, CCNL2P1, TRBV12-2, BRD7P5, FOXS1, GOLGA8F, ACTN4P1, OR4F8P, FERD3L, TPMTP4, UTF1, NOS2P2, AL591704.9, RPSAP6, CST8, RP11-25L5.2, RP1-197O17.3, RP6-166C19.16, AC008984.5,
RPS27P26, AKAP14, ZNF355P, OR1AA1P, MTCO3P27, RP11-713P14.1, POLR2J2, RP3-388M5.8, FAM86GP, RP11-656A10.1, SPATA31A6, RP11-358N4.5, RP11-1037D22.1, AC105052.1, ELOCP23, RBMX2P1, RP11-774G5.1, CTD-2526L21.2, XXBAC-BPGBPG34I8.1, PRSS44P, OR52E3P, RP11-82K18.2, SLC4A1APP2, GOLGA8UP, ALAS1,
NUTF2P6, CTB-52I2.3, INCA1, SENP3, VN1R8P, RP1-215K18.4, AC009969.1, CTD-2347I17.1, ADAM20, HMGN2P41, RP11-7G12.2, PHLDB3, ANKRD34B, LSM1P2, CTC-457E21.4, GS1-600G8.4, DEFB135, GRM5, OR10G9, DEFB127, GS1-466O4.5, UNC93A, GOLGA8G, SLAMF6P1, AL596220.1,
RP11-241N4.2, ACP7, TRIM64, RP11-795H16.2, DEFA11P, RPL7P52, CTC-457E21.5, RP11-493E3.2, MRPS18CP6, MTND4LP12, RP11-524L6.2, ZNF733P, PGBD4P5, OR2J4P, LCORL, RP11-701B6.1, RP11-983G14.2, RP1-37N7.6, RP11-169D4.3, HEXIM1, GUSBP8, RP11-40H20.5, ELK1, MTND3P16, CTD-2151A2.3,
AC083760.1, C2orf69P4, RP11-98L5.4, OR4C16, MRPL51P2, PTGES3P5, RP11-843B15.1, RP11-241F15.3, IGHV8-51-1, AC004899.3, LIPT1P1, KCTD10P1, TTC24, DEFB105A, ARL2BPP4, RP11-1259L22.2, RP11-144A16.3, TXNP2, RP11-588H23.5, NF1P1, PPP1R2C, NUDT16L2P, CH17-60O17.1, XIRP1, BIN2P2,
RP11-123M21.2, KRTAP19-9P, RPS10P21, RPL21P8, HNRNPA1P45, DACH2, ATP5PBP2, OR5AO1P, RP11-554L12.2, RPL7P61, NAT8, RP11-389C8.1, CTD-2331H12.5, OR5AC4P, RP11-462B18.3, CTD-2194M22.1, RP11-134C1.1, KLF8P1, HMGB1P48, RP11-451H23.2, RP5-890O15.3, CTD-2021A8.3, IFNA17, RP11-397G17.1, RPLP0P11,
KRT18P60, RP11-429H5.1, RP11-728D14.6, RBMXP2, HNRNPA3P13, NTF6G, RP11-45P15.2, ARL5AP4, ZC2HC1B, DEFB108C, SLC25A1P1, RP11-272L13.2, RPS15AP34, RP11-684B2.5, FAM187B, RP11-476B13.2, AC009263.2, ISL1, IFNL3P1, MTND1P22, RP11-259P15.4, POP4, AC093698.1, KRT16P3, AF228730.8,
KRABD5P1, RP3-416J7.1, HCFC2P1, PAICSP5, MTND4LP25, RP11-316E14.2, RP11-529A4.4, RP11-428G5.6, VDAC1P12, RP11-626K17.2, RP11-136I13.2, RP11-132J14.3, CTD-3116E22.6, RETREG2, VN1R25P, AC005477.1, AC004953.1, ULK4P3, RP11-229P13.27, GTF3AP5, RP3-491M17.1, BCO1, RP11-134L4.2, RP5-849H19.2, RP6-99M1.1,
ATP4B, RP11-494I9.1, RP11-74D7.1, DELEC1, VN1R9P, KRT8P1, RP11-479F13.1, AGTR2, FAM86LP, CGB3, ISX, RP3-432I18.1, IGHV3-52, RUMY3, SAP18P1, CTD-2313N18.8, RP11-10A7.1, TIMP4, ERVK3-1, AC104651.3, ATP5MGP4, AB019438.66, RP11-346J10.3, SPDYE7P, ATP5F1AP4
